Organism: Homo sapiens
Source: Probes & Drugs

Targets (10):
- RORC (RAR related orphan receptor C): biochemical pActivity 4.45
- MEN1 (menin 1): biochemical pActivity 5.25
- HPGD (15-hydroxyprostaglandin dehydrogenase): biochemical pActivity 4.85
- GAA (alpha glucosidase): biochemical pActivity 4.9
- KMT2A (lysine methyltransferase 2A): biochemical pActivity 5.25
- ALDH1A1 (aldehyde dehydrogenase 1 family member A1): biochemical pActivity 4.85
- KDM4E (lysine demethylase 4E): biochemical pActivity 4.85
- MAPT (microtubule associated protein tau): biochemical pActivity 5.2
- POLB (DNA polymerase beta): biochemical pActivity 4.25
- GLA (galactosidase alpha): biochemical pActivity 4.3

Compound: PD231512
